Organism: Arabidopsis thaliana
Source: miEAA, GO Annotations indirect mature

microRNAs (4):
- ath-miR1888a
- ath-miR396a-5p
- ath-miR396b-5p
- ath-miR400

microRNA set: mitochondrion (GO:0005739)
